# Amblyopia

Organism: Homo sapiens
Source: DisGeNET, all sources
Class: Disease or Syndrome

Score 0.1 to 0.3 (77):
- PPARGC1A (PPARG coactivator 1 alpha)
- FGFR3 (fibroblast growth factor receptor 3)
- ACVRL1 (activin A receptor like type 1)
- PHOX2A (paired like homeobox 2A)
- C1QBP (complement C1q binding protein)
- CACNA1A (calcium voltage-gated channel subunit alpha1 A)
- CACNA1E (calcium voltage-gated channel subunit alpha1 E)
- CACNA1F (calcium voltage-gated channel subunit alpha1 F)
- CBS (cystathionine beta-synthase)
- CHN1 (chimerin 1)
- LYST (lysosomal trafficking regulator)
- COL4A1 (collagen type IV alpha 1 chain)
- COL9A1 (collagen type IX alpha 1 chain)
- COL9A2 (collagen type IX alpha 2 chain)
- COL9A3 (collagen type IX alpha 3 chain)
- COL11A1 (collagen type XI alpha 1 chain)
- COX7B (cytochrome c oxidase subunit 7B)
- CRYAA (crystallin alpha A)
- CRYGC (crystallin gamma C)
- DPP6 (dipeptidyl peptidase like 6)
- ENG (endoglin)
- EPRS1 (glutamyl-prolyl-tRNA synthetase 1)
- ERF (ETS2 repressor factor)
- FBN1 (fibrillin 1)
- FGFR2 (fibroblast growth factor receptor 2)
- GALC (galactosylceramidase)
- GDF2 (growth differentiation factor 2)
- GNAS (GNAS complex locus)
- H1-4 (H1.4 linker histone, cluster member)
- HCCS (holocytochrome c synthase)
- KIF11 (kinesin family member 11)
- LIM2 (lens intrinsic membrane protein 2)
- SMAD4 (SMAD family member 4)
- KMT2A (lysine methyltransferase 2A)
- GPR143 (G protein-coupled receptor 143)
- OCRL (OCRL inositol polyphosphate-5-phosphatase)
- PAX6 (paired box 6)
- PITX2 (paired like homeodomain 2)
- PTPN11 (protein tyrosine phosphatase non-receptor type 11)
- SMARCB1 (SWI/SNF related BAF chromatin remodeling complex subunit B1)
- TBX1 (T-box transcription factor 1)
- TFAP2A (transcription factor AP-2 alpha)
- TRIO (trio Rho guanine nucleotide exchange factor)
- TWIST1 (twist family bHLH transcription factor 1)
- OGT (O-linked N-acetylglucosamine (GlcNAc) transferase)
- AP4M1 (adaptor related protein complex 4 subunit mu 1)
- ARHGEF2 (Rho/Rac guanine nucleotide exchange factor 2)
- CHST3 (carbohydrate sulfotransferase 3)
- MAFB (MAF bZIP transcription factor B)
- WARS2 (tryptophanyl tRNA synthetase 2, mitochondrial)
- TUBB3 (tubulin beta 3 class III)
- AP4B1 (adaptor related protein complex 4 subunit beta 1)
- YME1L1 (YME1 like 1 ATPase)
- AP4S1 (adaptor related protein complex 4 subunit sigma 1)
- PUF60 (poly(U) binding splicing factor 60)
- SMCHD1 (structural maintenance of chromosomes flexible hinge domain containing 1)
- ADNP (activity dependent neuroprotector homeobox)
- AP4E1 (adaptor related protein complex 4 subunit epsilon 1)
- PIGN (phosphatidylinositol glycan anchor biosynthesis class N)
- B3GAT3 (beta-1,3-glucuronyltransferase 3)
- GMPPB (GDP-mannose pyrophosphorylase B)
- ADAMTSL4 (ADAMTS like 4)
- NDUFB11 (NADH:ubiquinone oxidoreductase subunit B11)
- P4HTM (prolyl 4-hydroxylase, transmembrane)
- PHIP (PHIP subunit of CUL4-Ring ligase complex)
- XYLT2 (xylosyltransferase 2)
- UBA5 (ubiquitin like modifier activating enzyme 5)
- WDR26 (WD repeat domain 26)
- TRIM8 (tripartite motif containing 8)
- COL25A1 (collagen type XXV alpha 1 chain)
- LOXL3 (lysyl oxidase like 3)
- MTFMT (mitochondrial methionyl-tRNA formyltransferase)
- IRAK1BP1 (interleukin 1 receptor associated kinase 1 binding protein 1)
- NPHP4 (nephrocystin 4)
- TSEN54 (tRNA splicing endonuclease subunit 54)
- LAMA1 (laminin subunit alpha 1)
- NPHP3-ACAD11 (NPHP3-ACAD11 readthrough (NMD candidate))

Score below 0.1, mostly text-mined (8):
- VIP (vasoactive intestinal peptide)
- BCHE (butyrylcholinesterase)
- CRYBB1 (crystallin beta B1)
- IRF1 (interferon regulatory factor 1)
- PLXNA2 (plexin A2)
- RBM19 (RNA binding motif protein 19)
- MBD5 (methyl-CpG binding domain protein 5)
- COMETT (cytosolic oncogenic antisense to MET transcript)

UMLS: C0002418
